Organism: Mus musculus
Source: Rat Genome Database disease ontology annotations
Evidence codes: IEP expression pattern; IMP mutant phenotype; ISO sequence orthology

Genes annotated directly (72):
- Acta2 (actin alpha 2, smooth muscle, aorta): IEP PMID:25751394
- Acvr1 (activin A receptor, type 1): ISO PMID:9622270
- Ager (advanced glycosylation end product-specific receptor): ISO PMID:21680901
- Agtr1a (angiotensin II receptor, type 1a): treatment, ISO PMID:9918604
- Alox12 (arachidonate 12-lipoxygenase): ISO PMID:16118253
- Carmn (cardiac mesoderm enhancer-associated non-coding RNA): ISO PMID:34694145
- Cbl (Cbl proto-oncogene): ISO PMID:18663086
- Ccl2 (C-C motif chemokine ligand 2): treatment, ISO PMID:12223446; ISO PMID:15353495
- Ccn2 (cellular communication network factor 2): ISO PMID:19570811
- Ccna2 (cyclin A2): ISO PMID:18667424
- Cflar (CASP8 and FADD-like apoptosis regulator): disease progression, ISO PMID:10623660
- Csf1r (colony stimulating factor 1 receptor): ISO PMID:27135205
- Csf3 (colony stimulating factor 3 (granulocyte)): ISO PMID:15385271
- Dusp1 (dual specificity phosphatase 1): ISO PMID:9546380
- Foxo3 (forkhead box O3): ISO PMID:15662024
- Gc (vitamin D binding protein): ISO PMID:21416056
- Gp6 (glycoprotein 6 platelet): treatment, ISO PMID:18566102
- H19 (H19, imprinted maternally expressed transcript): ameliorates, ISO PMID:34487706
- Hdac4 (histone deacetylase 4): ISO PMID:19389706
- Hey1 (hairy/enhancer-of-split related with YRPW motif 1): ISO PMID:11971902
- Hey2 (hairy/enhancer-of-split related with YRPW motif 2): ISO PMID:11971902
- Heyl (hairy/enhancer-of-split related with YRPW motif-like): ISO PMID:11971902
- Hp (haptoglobin): ISO PMID:19012726
- Icam1 (intercellular adhesion molecule 1): ISO PMID:20368503
- Igf1 (insulin-like growth factor 1): IEP PMID:12490968
- Igf1r (insulin-like growth factor I receptor): treatment, ISO PMID:17606126
- Il18 (interleukin 18): ISO PMID:16864728; ISO PMID:19955748
- Il1rn (interleukin 1 receptor antagonist): ISO PMID:12754378
- Itgav (integrin alpha V): ISO PMID:9622270
- Itgb3 (integrin beta 3): ISO PMID:17868879; ISO PMID:9622270
- Jag1 (jagged 1): ISO PMID:21330605
- Klf4 (Kruppel-like transcription factor 4 (gut)): ameliorates, ISO PMID:29127880
- Map3k5 (mitogen-activated protein kinase kinase kinase 5): ISO PMID:14638553
- Mir126b (microRNA 126b): exacerbates, IMP PMID:24584117
- Mir145a (microRNA 145a): ISO PMID:19542014
- Mir223 (microRNA 223): ISO PMID:26065992
- Mmp2 (matrix metallopeptidase 2): ISO PMID:9327785
- Mmp3 (matrix metallopeptidase 3): ISO PMID:9327785
- Mmp9 (matrix metallopeptidase 9): ISO PMID:9327785
- Myc (Myc proto-oncogene, bHLH transcription factor): ISO PMID:22546228 | treatment, ISO PMID:23178522
- Myh9 (myosin, heavy polypeptide 9, non-muscle): ISO PMID:11003588
- Nono (non-POU-domain-containing, octamer binding protein): ameliorates, IMP PMID:33626912
- Nos3 (nitric oxide synthase 3, endothelial cell): treatment, ISO PMID:29207649
- Notch1 (notch 1): ISO PMID:11971902
- Notch2 (notch 2): ISO PMID:11971902
- Notch3 (notch 3): ISO PMID:11971902
- Parp1 (poly (ADP-ribose) polymerase family, member 1): ISO PMID:15044192
- Pcna (proliferating cell nuclear antigen): IEP PMID:25751394
- Pcsk5 (proprotein convertase subtilisin/kexin type 5): ISO PMID:12649739
- Pdgfd (platelet-derived growth factor, D polypeptide): ISO PMID:18258854
- Plat (plasminogen activator, tissue): ISO PMID:8343497
- Postn (periostin, osteoblast specific factor): ISO PMID:15514205
- Pparg (peroxisome proliferator activated receptor gamma): treatment, IMP PMID:19339015
- Ppargc1a (peroxisome proliferative activated receptor, gamma, coactivator 1 alpha): ISO PMID:22892143 | treatment, IMP PMID:19553562
- Ptgis (prostaglandin I2 (prostacyclin) synthase): treatment, ISO PMID:10073980; ISO PMID:10536678; ISO PMID:17303142; 1 more
- Ptpn1 (protein tyrosine phosphatase, non-receptor type 1): ISO PMID:10807732; ISO PMID:15271661 | exacerbates, ISO PMID:16373608
- Ptpn11 (protein tyrosine phosphatase, non-receptor type 11): ISO PMID:12117720
- Rangap1 (RAN GTPase activating protein 1): ISO PMID:24988324
- Robo1 (roundabout guidance receptor 1): ISO PMID:26841069
- Scgb1a1 (secretoglobin, family 1A, member 1): ISO PMID:11107082
- Serpine1 (serine (or cysteine) peptidase inhibitor, clade E, member 1): ISO PMID:25617690
- Serpinf1 (serine (or cysteine) peptidase inhibitor, clade F, member 1): treatment, ISO PMID:17525281
- Slit2 (slit guidance ligand 2): ISO PMID:26841069
- Smad3 (SMAD family member 3): treatment, ISO PMID:30066831
- Sp1 (trans-acting transcription factor 1): ISO PMID:18258854
- Spon2 (spondin 2, extracellular matrix protein): IEP PMID:25751394
- Tagln (transgelin): ISO PMID:34694145
- Tfpi2 (tissue factor pathway inhibitor 2): ISO PMID:20537494
- Tgfb1 (transforming growth factor, beta 1): ISO PMID:9622270 | treatment, ISO PMID:30066831
- Tgfb3 (transforming growth factor, beta 3): ISO PMID:9622270
- Tgfbr1 (transforming growth factor, beta receptor I): ISO PMID:9622270
- Tgfbr2 (transforming growth factor, beta receptor II): ISO PMID:9622270

Disease: Carotid Artery Injuries
Damages to the CAROTID ARTERIES caused either by blunt force or penetrating trauma, such as CRANIOCEREBRAL TRAUMA; THORACIC INJURIES; and NECK INJURIES. Damaged carotid arteries can lead to CAROTID ARTERY THROMBOSIS; CAROTID-CAVERNOUS SINUS FISTULA; pseudoaneurysm formation; and INTERNAL CAROTID ARTERY DISSECTION. (From Am J Forensic Med Pathol 1997, 18:251; J Trauma 1994, 37:473)
Identifier: DOID:9006182
Synonyms: Carotid Arteriopathies, Traumatic; Carotid Artery Injury; Carotid Artery Trauma; Carotid False Aneurysm; Carotid False Aneurysms; Carotid Pseudoaneurysm
Parent terms: is a carotid artery disease; is a Cerebrovascular Trauma; is a Arterial Injury
